cervical squamous cell carcinoma
Rattus norvegicus, Alliance of Genome Resources disease annotations

A cervix carcinoma that has material basis in squamous cells of the cervix.

Identifier: DOID:3744
Synonyms: squamous cell carcinoma of cervix; squamous cell carcinoma of the cervix uteri
Parent terms: is a squamous cell carcinoma; is a cervix carcinoma
Evidence codes: IEA electronic annotation

Associated genes (24):
- Mir31 (microRNA 31): marker via orthology, IEA based on MIR31 (Hsa)
- Tp53 (tumor protein p53): marker via orthology, IEA based on TP53 (Hsa)
- Mir21 (microRNA 21): marker via orthology, IEA based on MIR21 (Hsa)
- Smad3 (SMAD family member 3): marker via orthology, IEA based on SMAD3 (Hsa)
- Tmbim6 (transmembrane BAX inhibitor motif containing 6): marker via orthology, IEA based on TMBIM6 (Hsa)
- Birc2 (baculoviral IAP repeat-containing 2): marker via orthology, IEA based on BIRC2 (Hsa)
- Ccr4 (C-C motif chemokine receptor 4): marker via orthology, IEA based on CCR4 (Hsa)
- Pdpn (podoplanin): marker via orthology, IEA based on PDPN (Hsa)
- Foxp3 (forkhead box P3): marker via orthology, IEA based on FOXP3 (Hsa)
- Fosl1 (FOS like 1, AP-1 transcription factor subunit): marker via orthology, IEA based on FOSL1 (Hsa)
- Tnfsf4 (TNF superfamily member 4): marker via orthology, IEA based on TNFSF4 (Hsa)
- Tnfrsf4 (TNF receptor superfamily member 4): marker via orthology, IEA based on TNFRSF4 (Hsa)
- Bax (BCL2 associated X, apoptosis regulator): marker via orthology, IEA based on BAX (Hsa)
- Fos (Fos proto-oncogene, AP-1 transcription factor subunit): marker via orthology, IEA based on FOS (Hsa)
- Brip1 (BRCA1 interacting DNA helicase 1): marker via orthology, IEA based on BRIP1 (Hsa)
- Tymp (thymidine phosphorylase): marker via orthology, IEA based on TYMP (Hsa)
- Bax-ps2 (BCL2-associated X protein, pseudogene 2): marker via orthology, IEA based on BAX (Hsa)
- Ccl22 (C-C motif chemokine ligand 22): marker via orthology, IEA based on CCL22 (Hsa)
- Adar (adenosine deaminase, RNA-specific): marker via orthology, IEA based on ADAR (Hsa)
- Fgfr3 (fibroblast growth factor receptor 3): implicated via orthology, IEA based on FGFR3 (Hsa)
- Csf1r (colony stimulating factor 1 receptor): marker via orthology, IEA based on CSF1R (Hsa)
- Cd82 (Cd82 molecule): marker via orthology, IEA based on CD82 (Hsa)
- Fgf7 (fibroblast growth factor 7): marker via orthology, IEA based on FGF7 (Hsa)
- Timp2 (TIMP metallopeptidase inhibitor 2): marker via orthology, IEA based on TIMP2 (Hsa)
